Organism: Homo sapiens
Source: RegNetwork

Targets (374):
AARS1, ABCB1, ABR, ACTB, ACTL6B, ADCY6, ADHFE1, AGFG2, AIMP2, ALDH3A2, ALDH6A1, ANK3, ANKRD37, ANKRD54, APOE, ARHGAP21, ARHGAP22, ARX, ATF6, ATF6B, ATG2A, ATM, ATP5MC2, AURKA, BACE1-AS,
BAHCC1, BAHD1, BARHL1, BAZ2B, BCAR1, BHLHE23, BLK, BNC2, BNIP5, BTG1, BUD23, CAB39L, CACNA1G, CACNB4, CACNG7, CAND1, CARMIL1, CASP2, CAT, CATSPERZ, CCDC102A, CCDC149, CCND2, CCNF, CDC20,
CDC23, CDCA3, CDKN1B, CECR2, CENPF, CERS6, CFAP184, CHAC1, CHP1, CIITA, CKS1B, CNBP, CNOT6, COPZ1, COQ10A, CRELD1, CRKL, CRMP1, CXCL9, CYB5B, DCAF11, DCTN3, DDA1, DDIT3, DELE1,
DEPDC1B, DKK2, DNAI3, DNAJC22, DNAJC3, DOLPP1, DPYSL2, DRC9, DUSP10, DUSP19, EDN3, EFCAB14, EFNA5, EHF, EIF4G2, EIF5A, ELAVL2, ELL2, ELMO1, ELOVL5, EMC6, EMSY, ENOPH1, ENPP3, ERG28,
ERRFI1, ERVK13-1, ESPL1, FAM217B, FANCA, FARP2, FAS, FDPS, FGF4, FHOD1, FLAD1, FOS, FUT8-AS1, FXR2, GART, GBF1, GBX1, GCAT, GCDH, GCH1, GFI1B, GGH, GHITM, GID4, GOLPH3L,
GPR179, GRHL3, GSK3B, GTPBP3, H2AC12, H2AC4, H2BC26, H2BC4, H3C12, H3C2, HAS2-AS1, HBB, HCP5, HERC2, HERPUD1, HEY1, HIBADH, HLA-DQB1, HLA-DRA, HLX, HMCN1, HMGA2, HMGB3, HNRNPUL2, HNRNPUL2-BSCL2,
HOXA-AS3, HOXA2, HOXB7, HSCB, HSPA1L, IARS1, IGSF9B, IL1RAPL1, IMP4, IRF1, ISL2, ITGA4, KAT2A, KBTBD8, KCNA1, KCNAB2, KCNIP3, KCNJ2-AS1, KDM4A, KIAA0319L, KLF11, KLF7, KLHL13, KLHL4, KPNB1,
KRT83, LCLAT1, LDB1, LIN52, LINC00654, LINC00938, LINC01619, LITATS1, LIX1, LMO2, LMOD1, LOC100133315, LOC100507373, LOC728024, LONRF3, LPIN1, LRRC4C, LYPD6, M6PR, MAB21L2, MAP3K14, MAPKAPK3, MEG8, MID1IP1, MIER2,
MIR1224, MIR130B, MIR301A, MIR301B, MIR3143, MIR3651, MIR4258, MIR4466, MIR4508, MIR4540, MIR4666A, MIR4714, MIR4723, MIR548AO, MIR639, MIR658, MIR9-1, MIR9-2, MIS12, MNS1, MRE11, MRPL35, MRPL49, MSH6, MUC6,
MYC, MYEOV, MYT1, NAGA, NDUFB11, NFATC4, NFYA, NFYB, NGDN, NIF3L1, NIFK-AS1, NINJ2, NPTX2, NR2F1, NUCB2, NUDT16, NUP37, NUS1, OGG1, OS9, OSBPL9, P4HB, PA2G4, PANK2, PCCB,
PDCD4, PDGFRB, PDK4, PEAK1, PEG3, PER1, PER3, PHETA1, PHF5A, PHF6, PHTF1, PIK3C2A, PIK3R1, PLCXD2, PLN, POU3F3, PPM1B, PPP1R10, PPP1R17, PPP2R5C, PRCP, PRDM10, PRKACA, PRPF40A, PSMB3,
PSMD4, PTCH1, PTGER4, PTPN4, RAB11B, RAD54L, RASA4, RBM14, RBM14-RBM4, RBM4, RHBG, RIMS1, RMI2, RMST, RNF17, RPS15A, RPUSD2, RRM2, RSRC2, SCFD2, SERF2, SETD5, SHH, SIAH3, SIRT2,
SIX4, SKA2, SLBP, SLC1A5, SLC26A9, SLC35F5, SLC7A8, SMAD2, SMAD3, SNORA84, SNORD83B, SNORD94, SOCS5, SOX18, SOX3, SP5, SPAG9, STARD7, STMN4, SUDS3, SUGT1P3, SYNPR, SYT13, TAF1C, TAF4B,
TAF8, TBR1, TBXT, TCF4, TECR, TENM3-AS1, TERB2, TESK2, THAP8, THAP9-AS1, TIAM1, TICRR, TMED2, TMEM184C, TMEM200B, TMEM94, TNRC6B, TOMM40, TPTE2P5, TRIB1, TTC9C, TTK, TTN, TWIST2, TYSND1,
TYW1, UBALD2, UBE2F, UBE2F-SCLY, UBE2S, UBE2T, UBXN11, USF3, USP21, USP49, VLDLR-AS1, WASF2, WDR81, WIZ, WNT16, ZBTB20, ZBTB35, ZC2HC1C, ZC3H7A, ZIM2, ZMAT4, ZMYND10, ZNF503-AS1, ZSWIM4

Regulator: NFYC (nuclear transcription factor Y subunit gamma)
